NARS2 (Homo sapiens): relations recorded in curated interaction databases

NARS2 interacts with ACAA2 (BioGRID) [PMID 33961781]; ACSM5 (IntAct/BioGRID) [PMID 28514442, 33961781]; AK4 (BioGRID) [PMID 33961781]; ARHGAP24 (BioGRID) [PMID 36168627]; ATG4C (BioGRID) [PMID 33961781]; AUH (BioGRID) [PMID 32877691]; AVPR2 (BioGRID) [PMID 33961781]; BPNT1 (IntAct/BioGRID) [PMID 28514442]; CBR4 (BioGRID) [PMID 33961781]; CD70 (IntAct/BioGRID) [PMID 28514442, 33961781]; CFH (BioGRID) [PMID 34943047]; CHCHD2 (BioGRID) [PMID 27499296]; CHRM3 (IntAct/BioGRID) [PMID 28514442]; CLEC2D (IntAct/BioGRID) [PMID 28514442]; CLPP (IntAct/BioGRID) [PMID 26058080, 31056398, 32628020]; COL6A1 (BioGRID) [PMID 35831314]; CS (BioGRID) [PMID 32877691]; DARS2 (BioGRID) [PMID 26344197]; DNAJA2 (BioGRID) [PMID 33961781]; ENG (IntAct/BioGRID) [PMID 31540324]; FAHD1 (BioGRID) [PMID 33961781]; FOXRED1 (IntAct/BioGRID) [PMID 28514442, 33961781]; GATC (IntAct/BioGRID) [PMID 28514442]; GATD3 (BioGRID) [PMID 32877691]; GPR182 (BioGRID) [PMID 33961781].
NARS2 interacts with GRK2 (BioGRID) [PMID 26344197]; HNF4A (BIND) [PMID 14988562]; HSCB (IntAct/BioGRID) [PMID 28380382]; HSPD1 (IntAct/BioGRID) [PMID 28514442, 29568061, 33961781]; IARS2 (BioGRID) [PMID 35831314]; ISG15 (IntAct) [PMID 26259872]; KLK5 (BioGRID) [PMID 33961781]; LAMP3 (IntAct/BioGRID) [PMID 28514442, 33961781]; MRPL23 (BioGRID) [PMID 33961781]; MRPS2 (BioGRID) [PMID 33961781]; MRPS24 (BioGRID) [PMID 33961781]; MYL10 (BioGRID) [PMID 33961781]; NAA30 (BioGRID) [PMID 33961781]; NDUFS7 (IntAct/BioGRID) [PMID 28514442, 33961781]; NIPSNAP3A (BioGRID) [PMID 33961781]; NIT1 (IntAct/BioGRID) [PMID 28514442, 33961781]; NR3C1 (BioGRID) [PMID 31182584]; OTC (IntAct/BioGRID) [PMID 28514442, 33961781]; OXLD1 (IntAct/BioGRID) [PMID 26186194, 28514442, 33961781]; P2RY10 (BioGRID) [PMID 33961781]; PDHA1 (BioGRID) [PMID 34079125]; PDK1 (IntAct/BioGRID) [PMID 29568061]; PDK4 (IntAct/BioGRID) [PMID 28514442, 33961781]; PFDN5 (BioGRID) [PMID 33961781]; PRKN (BioGRID) [PMID 35256949, 35509820].
NARS2 interacts with RAB8B (IntAct/BioGRID) [PMID 28514442, 33961781]; RNF149 (BioGRID) [PMID 33961781]; SAMD9 (BioGRID) [PMID 35831314]; SLC25A10 (BioGRID) [PMID 33961781]; SLC25A41 (IntAct/BioGRID) [PMID 26186194, 28514442, 33961781]; SMCHD1 (BioGRID) [PMID 35831314]; SSBP1 (BioGRID) [PMID 32877691]; TACSTD2 (BioGRID) [PMID 33961781]; TAFAZZIN (BioGRID) [PMID 33961781]; TBRG4 (BioGRID) [PMID 32877691]; TMEM70 (IntAct/BioGRID) [PMID 28514442, 33961781]; TRIM28 (BioGRID) [PMID 29955894]; TRIM67 (BioGRID) [PMID 36215168]; TRMT61B (IntAct/BioGRID) [PMID 29568061]; TRMU (BioGRID) [PMID 33961781]; TRNT1 (IntAct/BioGRID) [PMID 28514442, 33961781]; TRUB2 (BioGRID) [PMID 32877691]; TSFM (BioGRID) [PMID 32877691]; TUFM (BioGRID) [PMID 32877691]; UQCRFS1 (BioGRID) [PMID 33961781]; XPNPEP3 (BioGRID) [PMID 35831314]; YARS2 (BioGRID) [PMID 33961781]; YBEY (IntAct/BioGRID) [PMID 28514442]; YWHAG (IntAct/BioGRID) [PMID 36931259].